OLIG1
Homo sapiens, Harmonizome dataset JASPAR Predicted Human Transcription Factor Targets 2025

oligodendrocyte transcription factor 1.  (NCBI Entrez Gene Database, 116448)

Link: https://ncbi.nlm.nih.gov/gene/116448
Set type: transcription factor
Association: target gene-transcription factor associations predicted using known transcription factor binding site motifs
Measurement: association by computational motif search

Genes (1250):
H4C15, OR4F17, H3C7, AKR1C1, PNKD, PYDC5, EFCAB13, SLCO1B1, ADAMDEC1, TRMU, C1QTNF7, FBN2, OR4M2B, MRAS, NT5C1B-RDH14, FABP4, HTN1, TRIM40, LRRC19, OR8H1, UBAP1L, LUM, IFNA8, ABCD2, CYP2C9,
UGT2B15, TOX4, F13B, KRTAP19-3, AMTN, OPN1MW3, TRPM1, CT45A8, SLC35A1, MAGEB18, PRKG2, STATH, FAM216B, THSD1, CEP97, RTL3, SPEF1, ADH7, SPIC, RPL10L, OR10Z1, SLC39A13-AS1, FGFRL1, CPE, OR5M1,
TTR, OR8G3, RGS18, UGT2A2, RGS21, OR5F1, HTN3, SMIM20, ARID1B, VCX, MEP1A, PRKG1, LRRC8D, OR4D1, IDH1, SLITRK5, BTNL8, OR56B2, CLDN18, TMEM236, LRRN3, KRCC1, P2RY14, RGS20, HSFX3,
CD163L1, PRPS1L1, VRK2, KRT34, PITRM1, FAR1, ICE1, UBE2NL, PTP4A1, STX19, RAB14, TRO, PWWP3B, DEFB107A, HHLA1, TARP, OR11H4, HTATIP2, COBLL1, CXCL10, SPINT4, LYPLAL1, ASB17, TSPAN19, LRRIQ1,
PDHX, TMED10, OR2L2, OR1B1, ZKSCAN8, PCDHGB2, CAVIN4, GNE, DNAJC12, CYTIP, NRSN1, NME9, BPY2C, DEFB110, GYPE, PCDHA2, P2RY13, ZNF317, PRR23D2, NMBR, VTA1, ZBTB10, OR1L6, XIRP2, CROCC,
EIF3F, SH3BGRL, HMGN5, KCNMB3, OR5K3, ASB14, PLGLB2, RGPD5, SERPINB11, NHLH2, ZNF681, PDPK1, ETV3L, TAFA2, UBTFL1, CFAP206, NKTR, IFITM1, SCAPER, IAPP, KDM3A, SYT4, MSR1, AKR1C3, MYH15,
ZNF547, SLC25A46, MRPL50, FGL2, ADGRG4, FAM13B, SIDT1, HBS1L, VXN, IFNA16, GEN1, POU1F1, DEFB104A, PACRG, TMPRSS11F, CFAP299, ATAD2, NTAQ1, CLEC1B, DEFB134, DDI2, ZSCAN16, FAM217A, SPINK14, LCE7A,
TLR7, SPTLC3, REP15, RNASE3, FSHB, SEC16B, BNIP3L, KRTAP3-2, OR2F1, CDH26, OR4F15, RNASE1, ADGRE2, OR6N2, LRRC17, OR51A2, SLC30A10, SLC2A11, PALMD, LMO7, OR9H1, HSD3B2, VIT, OR52B2, TAX1BP1,
PMEL, LIPF, CDKN1B, NPRL2, MMRN1, ISY1-RAB43, OR10D3, OLFML3, UGT2B10, RAD51D, FNDC8, MRLN, MTMR1, FCF1, AREL1, GKAP1, CNGA2, ANKFN1, OR4B1, ZNF614, SNX31, ANKDD1B, LRRTM2, KRTAP21-1, KRTAP19-2,
GALNT8, RGS14, NAT8, HSF2, LRRC74A, ANGEL1, OR2T5, KRTAP22-2, OR5AS1, TNFAIP6, PIKFYVE, KCNS3, MUCL1, CFTR, OR5J2, B4GALT3, GRID2, OR5P3, KLK1, MAPK7, FOXR2, TAAR1, OR8J3, SLC15A5, CSTA,
CDH19, EIF2S3B, KIAA0408, BEST1, HIVEP2, G6PC2, EXOSC8, A4GNT, AOC1, SPANXA2, UBN2, OR5H1, HSD17B13, ENPP6, NFIB, CD3E, CLRN3, PMPCB, PDE6G, IFNA21, AGL, DNAJB7, NUDT13, ADGRG7, UGT1A4,
DYNAP, MOGAT2, FGF12, PCDHA6, GLRA2, SPATA31G1, UTP6, SLC26A3, LYG2, FGFBP2, TCEAL6, TRMT10C, OR6C3, OR4E1, FATE1, ZNF431, OLR1, OR5D13, LILRB1, OR6C4, ANGPTL3, TSHB, PCDHGA10, SETD4, DAZL,
OR2T33, GALNT5, MRPL40, CKMT1A, CKMT1B, BDH1, MARCHF7, GUCY1B1, SPDL1, ACOX2, SERTM2, XCR1, RNF133, MCM10, PROX1, OR4N2, OR6C68, CD300LD, MLLT10, PDXP, MOB4, SUPT20HL1, FMNL2, OMG, KCTD18,
ISG20, PLEKHH1, OR3A3, HS3ST3B1, OR13C4, BASP1, CTNNA2, ZNF286A, SMR3A, MAGOHB, RAB33B, AKAP17A, CPA4, SULT1C3, SPRR2E, BFSP2, PPARGC1A, MICAL1, ZNF514, ZNF2, PRL, ANK2, GUCA1ANB-GUCA1A, ARL8B, MACC1,
OR5K2, PDE8B, TRIM43, OR13C8, CDC73, BAAT, SLC22A2, WNT16, SLC6A2, SH3BP5, RXFP2, OR6Y1, MIURF, ZNF134, HVCN1, SCG2, LCE2B, IGBP1, OR2AK2, TMPRSS4, BET1, RGS4, DYNC1I2, NELL2, STRIP1,
TLR1, TLR6, OR2M5, FRMD7, MMACHC, ST6GALNAC5, IMPG1, DLC1, FXR1, GSTCD, OR2T12, OR2T6, NCAPG, ZNF778, FOLR3, CFHR3, DMXL1, TAS2R39, FOLR2, METAP2, COPS4, STRIT1, CDC37L1, NLRP6, INPP1,
MAPK6, NPIPB3, NPIPB4, TVP23C-CDRT4, ZNF577, DNTT, OR5AC2, CDYL, CABCOCO1, LRRC70, RTP2, EYA2, FBXO38, OR51I1, TRIM64, DPP10, OR52E2, MAPRE2, SACK1A, MS4A15, H2AC11, SPINK1, ZNF224, FMC1-LUC7L2, UBR2,
DDHD2, TMEM244, ADGRE5, MCMDC2, STK31, DEFB107B, IL17F, PLS1, NLRP12, CYP4X1, OR8S1, PI15, SUN3, PDCL2, SPATS2, SPATA9, R3HCC1, OR4D6, CCDC112, KCNJ15, DMD, GZMK, ZCCHC13, CLCA4, ARF6,
SPRY3, PRAMEF19, SUMF2, CBR3, NGLY1, TRHDE, CNGB3, FRMPD4, PLA2G5, FAM229B, GTF2H2C, TLR3, PODXL2, OR2A25, TMEM51, WDR36, UBA5, TAS2R60, RABGGTB, CRB1, PDE1A, KRTAP4-4, OR11H1, OR11H12, OR52L1,
TAS2R19, AKAP12, PSD4, ASAH2, TUT1, OR56B1, CMTR1, PCDHB10, OR6M1, KRTAP23-1, RNASE2, IL22RA2, SLC17A1, NLRP8, CHRNA6, OTOL1, NYAP2, PSMG4, IFNW1, ABCB4, AMY2B, SLC17A4, TLR10, OR2L5, IFNA5,
GPR52, TMEM144, FBXW10B, OR9I1, FBF1, OR2A2, OR5AK2, MKRN2OS, MAP3K19, CFI, HSPA2, NOMO3, NOMO1, NXPE2, ZFP2, KLHL28, GSTA4, ZNF678, PRDX5, CEP15, BCL2L15, DDC, PPP1R21, OR51B2, CEP135,
ZNF30, NME7, IL12RB2, LTB4R2, VPS13D, APOL5, ICAM4, HMGB4, KCNJ16, CYB5R2, ZSCAN4, OR2L3, DYRK3, KRTAP19-6, RIOX2, AREG, HESX1, APPL1, UGT2B28, AGAP4, PTPRC, HIF1AN, MCF2, APELA, VWA5B1,
ZNF658, ATP2C1, POU6F2, ARMCX3, PLCB1, HIF1A, NPIPB13, OR4N4, PPL, PCDHGB7, OSGIN2, AKR1C2, MS4A12, PROKR1, TRIQK, MSRA, MLPH, RAB2B, OR5L2, PCDHA10, FHL5, OR2T8, S1PR1, OR51L1, MACIR,
ASB15, E2F6, OR8K1, TRIM59, LCE2C, CYB5R5, OR52A5, RBAK-RBAKDN, NT5E, ZP2, PIMREG, DCN, TTC8, CC2D2A, SMARCA2, DDX1, FYB1, TATDN1, ABHD2, TRIM39-RPP21, CNTNAP2, TAC4, CYB561D2, POTEA, SLC16A9,
GAP43, KERA, XRCC4, ZNF479, DLAT, POU2F3, GPD2, MAPK8, TMEM202, CTNNB1, OR2B3, OR56A4, ABCG1, BUB1B-PAK6, NPS, DPEP1, UBN1, IFNA4, IFNA17, GIMAP5, OR5H2, HINFP, PCDHGA5, PCDHGB6, AGR2,
CXXC1, TAS2R50, ZNG1B, CTAGE8, EIF5B, RAD51AP2, NR5A2, UFL1, RAPGEFL1, ERP27, ZNF358, SOCS4, SETSIP, ELOF1, SLC7A13, JCHAIN, TNFSF13B, WFDC3, DNTTIP1, CCDC125, BNIP1, CCDC91, MRPS30, ZNF654, HSFY1,
CSF2RB, ZNF268, RHAG, CCDC196, AKNA, HAO1, RRAGB, KCNA2, CEMIP2, NCS1, ITM2C, MS4A2, ZNF331, PGC, OR2V2, TMOD1, ARHGAP18, DDI1, GET1, HNF1A, PLRG1, SYNPO, UBXN4, SETD7, HMGCR,
CHMP4B, ANTXR2, SYT9, FIGN, OR4D10, NACA, CCDC179, VWA5A, RHOF, OR5T3, ADAMTS19, IDS, ABI3BP, DHRS7, PP2D1, RINL, GABRR3, FUNDC2, SLC13A1, GNRH2, WFDC11, ARSH, CLCA1, SRY, BOLA2B,
DSG4, IFNA7, MYL2, SCN10A, FGB, PLPP6, KLK14, VDAC3, ANKRD42-DT, GDA, LRRC53, SAP18, OR4E2, SAP30, IPO11, POP5, H2BC4, HEMGN, OR7A17, B9D1, TMEM209, BLMH, FMO4, OR5AP2, SLC43A3,
TMEM139, RIOK1, BRMS1L, TRIM23, UBASH3A, UMPS, FPGT-TNNI3K, OR10J1, TCEAL2, AKAP9, ZDHHC22, OR4K13, KRTAP9-3, MAP7D3, NFATC4, DUSP28, DYNC2H1, MGAT4C, ZNF140, DAPK1, OR1Q1, YKT6, PNLIPRP3, POTEJ, GCNT7,
NANOS1, PPP2CB, STAMBPL1, SCD, OR7A10, ZNF526, C1QTNF9B, PATE3, PRCC, GPR18, CBLN2, CCL15, FAM170B, RBM33-DT, RIPK2, P2RY10, MYRFL, CCL8, FCRLB, SPATA31E1, MRPL13, SERPINA9, OR2M3, IL7R, DEFB105A,
GPR34, FCRL6, TNFRSF19, ARL11, FEM1B, PPRC1, IFI44, IFIT1B, PAPPA2, MEI4, SPON1, VIPR1, HLA-DQB2, MAGEC3, PPP4R3B, XKR3, GBE1, KLKB1, CDC7, IFT43, MYL1, TRMT9B, CCDC54, SLC38A1, MGAT5,
JAGN1, MYO18B, OR4N4C, FOXP3, ING3, SMCO1, OR14L1, CSNK2A2IP, SUSD1, POLI, RASSF4, RUNX1, FOXB1, GSDMB, SERF1A, SERF1B, CRISP1, FAM236A, ADGRB2, BPY2B, BPY2, ST7L, CLPB, AP1AR, SPRR2D,
PRPSAP2, INPP5D, OR4C3, OR2B8, CCDC81, TFEC, EPG5, NUBPL, CSAG2, SLC17A6, GM2A, DHRS9, MRAP2, CRNKL1, RBL1, CFAP68, MAGEB10, OR2M4, ZNRF1, TUBD1, KRT10, OR6C6, GAGE12B, VGLL1, KRTAP29-1,
RESF1, DEFB118, SLC14A2, CYP4B1, SMAD4, BMP10, EPHX2, EPCIP, MUCL3, PAFAH1B3, SRPX2, HHLA2, ZNF215, FSD2, GALNT18, COQ7, EIF2B5, TGM3, SLC39A8, ASIC1, IL18RAP, WNT2B, TMEM232, TRPC6, GNG11,
ADAMTS6, PLA2G4A, SENP2, CHORDC1, TNIP3, WWTR1, SORBS2, EMCN, OR4K3, F9, TRIM22, GRAMD2B, ZFHX3, OR12D1, SERPINB7, ZNF705A, USP18, PYDC2, PPM1E, HDAC2, CTU1, KMO, PRODH2, PHF11, TRIM26,
SMAD1, GYPB, HYAL4, VEPH1, PSKH2, AIG1, CEP290, OR13C3, CYP2C19, SCN3A, TAAR9, SMIM17, AXDND1, TPD52L1, DHX36, RTP1, CD163, ZFYVE19, SKIC3, CALHM5, LGSN, DIDO1, RSRC1, C4BPA, DIRAS3,
KRTAP20-2, PHTF2, OR2T34, RTL9, DDAH1, DEFB105B, UAP1, CLDN25, TNFSF8, GOLGA4, SERPINI2, OR5K1, CPA2, ATG10, OR2G2, MBD3L5, TCAIM, NPIPB8, RFT1, SAMD7, DEFB130A, DEFB130B, SOAT2, MAGEA9, TMEM176A,
GOSR2, CYP2A7, COPS3, FAM3C, RPF2, PSMB9, DNAJC15, OLIG1, CCDC169-SOHLH2, OR52N1, CD180, ATG13, OAS1, OR6C70, UGT2B4, RAB27B, MTX2, OR4C13, EDA, CXCR6, FPR3, LIAS, RPL9, CACNA1D, DEPTOR,
RPL21, TTK, DEFB128, SCYGR2, SASH1, LMO3, GP5, EFCAB8, TRIM42, COX15, PHF3, OR1J2, ANKRD20A1, CT45A7, LRIT2, WASH8P, ASIC4, SPANXN1, TFF1, NUDT19, CPB1, TELO2, ZNF532, MAGEA8, OR2A42,
GTF2H1, SHISA3, CIBAR1, SH3YL1, SLCO2A1, ANGPT1, SLC22A13, CRYGD, ERC2, SOX12, ZNF708, NCKAP1L, SLCO2B1, UTP14C, CYLC1, ABCA8, STAP1, MRGPRE, DAB2, WDHD1, NGFR, GPR42, PLSCR5, LINC02268, SLC52A1,
PIK3C2G, KPNA2, OR5D18, CELA1, LAIR2, BCL2A1, RRAD, INSL5, BMP2, HLA-DQA1, ARHGAP11A, DEFB116, CTSS, CSNK2A3, MMAA, CARD18, CLEC4M, OR5AR1, NME2, SLF1, ZNF404, SLC1A3, LCE3D, GC, RBMXL3,
IGFN1, DKK4, CFHR4, NSRP1, DEK, CNDP2, TMEM52B, ZBTB14, DHX34, TMPRSS5, NEDD9, TNRC6A, PIWIL2, AP2M1, ACACA, TADA2A, EYA4, OR10V1, ATP7A, PGK1, DLGAP3, HHIP, SLC51A, ZDHHC19, HJV,
ZNF671, PRPS2, TLK1, CD40LG, HTRA4, TRIM31, RNF128, ZFP30, MMP12, GATA4, PJA1, MPG, POLR3E, AOX1, CLCN3, DAG1, KCNU1, TEX44, SNX20, ARMCX5-GPRASP2, SMIM31, PRSS37, GLYAT, SERPINE3, SEPSECS,
EEF1AKMT4-ECE2, MAB21L3, EEF1A1, PGBD1, GABPB1, CSRNP3, SLC10A5, KRT40, SLCO1B3, FAM240A, CDADC1, KRTAP6-3, NDUFAF1, BPIFB4, OR4Q3, LIPN, AFM, SLC40A1, REXO2, PBOV1, KRTAP6-1, OR6C2, DAOA, PCDH18, CMC4,
IZUMO1R, AGPS, ARHGAP29, SLC19A1, PSPN, PSMB6, SKA3, MRPL57, GAD1, SIRPG, ZNF92, TGM4, FGA, TRAPPC11, RWDD4, ABCE1, CYCS, MAT1A, NCR3, LCE3B, KRT24, MBD3L2, TANGO6, STARD6, GBA3,
C8A, KCTD3, IL17D, ARID2, TYW2, FAM167A, OR51F2, TRIM43B, CEP44, HUWE1, PCDH20, POLR1E, DDX60L, PPIG, SSTR1, DCTN1, SCEL, PRR20E, ZDHHC5, UTRN, DCAF8L2, FDCSP, LCMT1, LRIG2, HTR5A,
TMPRSS15, AKAP7, SLU7, PTTG1, SORBS3, APOD, AMBN, USP20, OMD, OR14C36, ZNF226, PCDHGA11, WDR41, CLDN12, GANC, CD38, RTCB, RTF1, B3GALT2, ODAD2, TSPAN13, MICAL2, EPB41, PSMB2, OR13G1,
CCDC85A, FER1L6, HIPK1, MOCS2, TAS2R10, HMGXB4, CCDC163, LPA, CEP85L, TFAP2B, FSCB, FAM153A, TMEM62, ANKRD13A, MIEN1, KRTAP6-2, OR13C5, SPMIP6, PDCD1LG2, DEFB131B, SYNPO2, EPHX4, TAL2, ASCL4, OR2G6,
CEP83, PTPRA, RAB39B, CDKAL1, KNL1, TSTD1, FABP12, CR2, SCYGR6, KCNJ5, CDH18, TNN, TMEM45A, RBMXL2, MROH9, PSMC2, SPATA31A1, SPATA31A7, SPATA31A5, SPATA31A6, PRAMEF18, LOC107987479, UGT1A5, FAM162A, SOWAHA
